Organism: Caenorhabditis elegans
Source: Alliance of Genome Resources disease annotations
Evidence codes: IEA electronic annotation

Associated genes (1):
- dcp-66 (Transcription factor dcp-66): implicated via orthology, IEA based on GATAD2B (Hsa), Gatad2b (Mmu)

Disease: GAND syndrome
An autosomal dominant intellectual developmental disorder that is characterized by global developmental delay apparent from infancy, with motor delay and moderate to severely impaired intellectual development and that has material basis in an autosomal dominant mutation of the GATAD2B gene on chromosome 1q21.3.
Identifier: DOID:0070048
Synonyms: autosomal dominant intellectual developmental disorder 18; autosomal dominant mental retardation 18; autosomal dominant non-syndromic intellectual disability 18; GAND; MRD18; SEVERE INTELLECTUAL DISABILITY-POOR LANGUAGE-STRABISMUS-GRIMACING FACE-LONG FINGERS SYNDROME
Parent terms: is a autosomal dominant intellectual developmental disorder
